# agammaglobulinemia 4

Organism: Homo sapiens
Source: Alliance of Genome Resources disease annotations
Evidence codes: IAGP association of genotype and phenotype

An agammaglobulinemia that has material basis in a mutation a homozygous mutation in the BLNK gene on chromosome 10q23.2.

Associated genes (1):
- BLNK (B cell linker): implicated, IAGP

Identifier: DOID:0060027
Synonyms: AGM4; autosomal recessive agammaglobulinemia 4; autosomal recessive agammaglobulinemia due to BLNK defect; B cell linker protein deficiency; BLNK deficiency
Parent terms: is a autosomal recessive disease; is a agammaglobulinemia
